Disease: Brugada Syndrome (disorder)
Species: Homo sapiens
Database: DisGeNET, all sources
UMLS: C1142166
Class: Disease or Syndrome

Score 0.3 or more (24):
SCN5A, SCN10A, PKP2, CACNA2D1, KCNE5, CACNA1C, KCND3, SCN1B, RANGRF, TRPM4, SCN3B, KCNJ8, CACNB2, SCN2B, SLMAP, KCNE3, ABCC9, KCNH2, GPD1L, HEY2, HCN4, AKAP9, ANK2, CALM2

Score 0.1 to 0.3 (1):
LINC02523

Score below 0.1, mostly text-mined (41):
KCNQ1 RYR2 VCL APRT ATN1 DSG2 DSP EGR3 EPHA3 FGF11 FGF12 FGF14 GJA1 HARS1 IDS KCND2 KCNE1 KCNK1 MFAP1 MYH7 RRAD ATXN2 SCD SCN4A SCN4B
SRSF5 SKP1 TBX5 ELOC ELOB ELOA NR4A3 KCNAB2 BHLHE40 HGS NOS1AP KCNE2 SEMA3A DELEC1 XIRP1 LRRC10
